Organism: Canis lupus familiaris
Source: Gene Ontology annotations
Aspect: biological process
Evidence codes: IBA biological aspect of ancestor; IEA electronic annotation

Genes annotated directly (1):
- SRGN (serglycin): involved in, IBA; IEA

GO term: maintenance of granzyme B location in T cell secretory granule
A process in which the protease granyme B is maintained in a secretory granule in a T cell and prevented from moving elsewhere.
Identifier: GO:0033382
Synonyms: maintenance of granzyme B localization in T lymphocyte secretory granule; maintenance of granzyme B localization in T-cell secretory granule; maintenance of granzyme B localization in T-lymphocyte secretory granule
Parent terms: is a maintenance of protease location in T cell secretory granule; part of granzyme B localization to T cell secretory granule
